Bartter disease
Caenorhabditis elegans, Alliance of Genome Resources disease annotations

A group of disorders caused by defective salt reabsorption in the ascending LOOP OF HENLE. It is characterized by severe salt-wasting, HYPOKALEMIA; HYPERCALCIURIA; metabolic ALKALOSIS, and hyper-reninemic HYPERALDOSTERONISM without HYPERTENSION. There are several subtypes including ones due to mutations in the renal specific SODIUM-POTASSIUM-CHLORIDE SYMPORTERS.

Identifier: DOID:445
Synonyms: aldosteronism with hyperplasia of the adrenal cortex; Bartter's Disease; Bartter's syndrome; Bartters Disease; Bartters syndrome; Bartter syndrome
Parent terms: is a monogenic disease; is a syndrome; is a primary hyperaldosteronism; is a renal tubular transport disease
Child terms with annotated genes: Bartter disease type 1 (1); Bartter disease type 2 (1); Bartter disease type 3 (1); Bartter disease type 4b (1)
Evidence codes: IEA electronic annotation

Associated genes (2):
- nkcc-1 (Solute carrier family 12 member 1;Solute carrier family 12 member 9): implicated via orthology, IEA based on SLC12A1 (Hsa)
- clh-3 (Chloride channel protein;Chloride channel protein clh-3): implicated via orthology, IEA based on Clcnkb (Mmu)

Further genes annotated to more specific terms (1):
irk-3
